Organism: Homo sapiens
Source: miEAA, miRTarBase mature

microRNAs (57):
hsa-miR-548am-5p, hsa-miR-129-5p, hsa-miR-548y, hsa-miR-548d-5p, hsa-miR-548bb-5p, hsa-miR-557, hsa-miR-548ap-5p, hsa-miR-548p, hsa-miR-548w, hsa-miR-548n, hsa-miR-548c-5p, hsa-miR-548t-3p, hsa-miR-500a-3p, hsa-miR-548h-3p, hsa-miR-548au-5p, hsa-miR-5003-3p, hsa-miR-548g-5p, hsa-miR-767-5p, hsa-miR-548aa, hsa-miR-302f, hsa-miR-548ap-3p, hsa-miR-548aj-5p, hsa-miR-548ad-5p, hsa-miR-548ae-5p, hsa-miR-548z,
hsa-miR-548j-5p, hsa-miR-183-5p, hsa-miR-548ac, hsa-miR-4275, hsa-miR-450b-5p, hsa-miR-8074, hsa-miR-6874-5p, hsa-miR-548i, hsa-miR-3680-3p, hsa-miR-548aq-5p, hsa-miR-548h-5p, hsa-miR-154-5p, hsa-miR-548b-5p, hsa-miR-548a-5p, hsa-miR-4470, hsa-miR-548x-5p, hsa-miR-6081, hsa-miR-548ax, hsa-miR-559, hsa-miR-548f-5p, hsa-miR-548as-5p, hsa-miR-548ab, hsa-miR-548ay-5p, hsa-miR-6885-3p, hsa-miR-548o-5p,
hsa-miR-548ar-5p, hsa-miR-548d-3p, hsa-miR-497-3p, hsa-miR-4714-3p, hsa-miR-548ak, hsa-miR-548bb-3p, hsa-miR-507

microRNA set: ANKEF1
